# Female infertility due to oocyte meiotic arrest

Organism: Homo sapiens
Source: Orphanet rare diseases and associated genes

A rare genetic female infertility characterized by oocyte maturation arrest during any of the various stages of meiosis I or II. In some patients, first polar body oocytes may be retrieved, but these either show fertilization failure or early embryonic arrest. Affected women have regular menstrual cycles.

Associated genes (15):
- NLRP2 (NLR family pyrin domain containing 2): disease-causing germline mutation(s), PMID:30877238
- CDC20 (cell division cycle 20): disease-causing germline mutation(s), PMID:32666501 PMID:33683667
- TUBB8 (tubulin beta 8 class VIII): disease-causing germline mutation(s), PMID:26789871
- PANX1 (pannexin 1): disease-causing germline mutation(s) (gain of function), PMID:33495594
- ZFP36L2 (ZFP36 like 2 zinc finger CCCH-type): disease-causing germline mutation(s), PMID:34611029
- PADI6 (peptidyl arginine deiminase 6): disease-causing germline mutation(s), PMID:27545678
- WEE2 (WEE2 oocyte meiosis inhibiting kinase): disease-causing germline mutation(s) (loss of function), PMID:29606300
- KPNA7 (karyopherin subunit alpha 7): disease-causing germline mutation(s), PMID:36647821
- PATL2 (PAT1 homolog 2): disease-causing germline mutation(s) (loss of function), PMID:28965849
- CHEK1 (checkpoint kinase 1): disease-causing germline mutation(s), PMID:33953335
- FBXO43 (F-box protein 43): disease-causing germline mutation(s), PMID:34052850
- NLRP7 (NLR family pyrin domain containing 7): disease-causing germline mutation(s), PMID:37148315
- NLRP5 (NLR family pyrin domain containing 5): disease-causing germline mutation(s), PMID:35946397
- TLE6 (TLE family member 6, subcortical maternal complex member): disease-causing germline mutation(s), PMID:26537248
- MOS (MOS proto-oncogene, serine/threonine kinase): disease-causing germline mutation(s), PMID:34779126 PMID:34997960

Identifier: ORPHA:488191
Parent terms: is a Rare female infertility due to oocyte maturation defect
